Pathway: phenylalanine metabolic pathway
Species: Homo sapiens
Database: Rat Genome Database Pathway Ontology annotations
Description: Those metabolic reactions involved in the synthesis, utilization and/or degradation of phenylalanine, an essential amino acid. Along with tyrosine and tryptophan, it is one of the three aromatic amino acids.
Identifier: PW:0000053
Parent terms: is a hydrophobic amino acid metabolic pathway; is a amino acid metabolic pathway (KEGG)
Evidence codes: IEA electronic annotation

Genes annotated directly: IEA from KEGG (17):
- MIF (macrophage migration inhibitory factor)
- IL4I1 (interleukin 4 induced 1)
- DDC (dopa decarboxylase)
- ALDH3B2 (aldehyde dehydrogenase 3 family member B2)
- AOC3 (amine oxidase copper containing 3)
- AOC2 (amine oxidase copper containing 2)
- PAH (phenylalanine hydroxylase)
- MAOA (monoamine oxidase A)
- HPD (4-hydroxyphenylpyruvate dioxygenase)
- ALDH1A3 (aldehyde dehydrogenase 1 family member A3)
- TAT (tyrosine aminotransferase)
- ALDH3A1 (aldehyde dehydrogenase 3 family member A1)
- ALDH3B1 (aldehyde dehydrogenase 3 family member B1)
- PRDX6 (peroxiredoxin 6)
- MAOB (monoamine oxidase B)
- GOT2 (glutamic-oxaloacetic transaminase 2)
- GOT1 (glutamic-oxaloacetic transaminase 1)
